Gene set: Retrosplenial area, ventral part, layer 1
Species: Mus musculus (genes given as human orthologs)
Database: Harmonizome dataset Allen Brain Atlas Adult Mouse Brain Tissue Gene Expression Profiles
Set type: tissue
Association: gene-tissue associations by differential expression of gene across tissues
Measurement: gene expression by in situ hybridization

High expression (648):
COX18 GZMH SLC41A2 NUDT17 PYGM NAT8 DDIAS COL6A6 MAN2A1 NCEH1 TINAG ABCB4 TKTL2 EPG5 DKKL1 DAB2 REC114 POLD4 RAB6B DHX16 FERMT2 NAF1 ANKRD29 LOC101928761 PIGC
SLC39A4 TIMMDC1 LAMC2 SUN1 RAB33A LOC100129924 ZBTB7A PJVK SCGB1A1 CDH1 TP53I13 TIMM13 TMEM44 NPNT GPAT3 RS1 HSPBP1 GTPBP3 KLRG1 BCL11A HS6ST3 RNF144A USF2 INO80D CBFA2T3
TBX22 LOC102723903 LRRK1 CSRNP3 ICAM2 ZCCHC24 GATA6 TMEM39A CD36 CDKL4 PLEKHH2 ARL16 FANCC ZNF250 SHISA5 EIF2S2 EMC2 LSR ZNF91 ZYG11A BRIX1 ABCD2 KCNN4 HYAL4 DDIT3
TEX30 RDM1 PPIG OTOP1 CHSY3 GNL3 OR4N5 DDO FBXW7 LIMS2 C11orf65 SERPINB12 OPLAH PCDH9 C17orf75 OR1D2 ZBTB7B HSD11B1 SULT6B1 CYB5R4 ANGPT4 PTPN14 HNRNPU ABCC10 UBE2D1
NMU NLGN1 KBTBD4 GAB2 C16orf78 MANEA MEI4 C4orf36 SPATA31F1 OGFOD2 XKR6 CXorf65 NCKAP1 SECISBP2 ZNF365 CACNB4 CD3G SMARCA4 MCOLN1 PPY CIB3 KRTAP15-1 KLHL31 HNRNPL SPAG6
ANPEP SPO11 FIGNL1 EDA2R STRN4 ZC3H10 PGAP4 MAPK10 MAF1 ZNF790 ALAS2 TBC1D30 GNL1 FAM234B CLEC5A TSPAN7 PI4K2B CCDC71L AQP2 DNM2 CACNA1S KREMEN2 OR9A2 SHBG C16orf46
WEE1 SLC15A3 PM20D2 DLX4 C1orf50 ARRDC5 KLHL27 ANXA1 RHOBTB2 DMRTB1 LRP1 NCBP2 ASB1 MRGPRX1 RHOC ARFGAP2 NUDT18 IGDCC3 C9orf85 PEBP4 FXN SLC66A1 TNN ADTRP FHIP1B
NPM3 ASCL2 CXCL2 SCO1 HEMK1 GALNT14 KDM4D BZW1 CXCL14 NR2C2 TNFRSF11A C4orf46 HOATZ WNT10A MINPP1 PLAC8L1 ZNF593 MCAT FMN1 OSBPL2 ADGB GSK3B TRPM6 SCNN1A SERTAD2
ATRX SNRNP48 NSL1 FPGT KRT32 TFAM NOTO SEPTIN1 CD68 NEURL2 SLC35D1 DDX50 DCSTAMP H2AC15 SLC61A1 IRGC KIF24 OSGEPL1 PADI2 CASQ1 CCR8 KLHDC3 SH3RF1 PKN1 CRTAM
TEDC2 VMO1 ELP1 ANKRD39 STRBP RGS13 CHN1 FABP6 CDC25B CSTPP1 TEX36 MYO1H WBP2NL OSM HPGD GORAB GNL2 USP35 ING2 ANGPTL6 PCDHA6 ARAP1 PARVB MARCHF9 SIM1
PACSIN3 AURKAIP1 CORT SCAI OR6N1 EIF4A2 TRIML1 NACC1 FAM3B NR1I3 CCDC18 ENTREP2 INTS12 TRIAP1 VAMP5 NCF2 SPIRE1 TOX NUBP2 TCEANC MXD1 MAPRE3 TES CDNF ZIC5
TEX11 EPOP GPR33 ZNF175 KCNN3 PISD NFIX RAB11FIP4 OR52H1 YIPF7 RIMOC1 THNSL2 SERPINF2 IL20RA RIOX1 CDK5R2 SLC11A1 OR1M1 GTF2F1 HAUS7 LHFPL4 TRANK1 GARNL3 CTSA VPS33A
CRYGD TRIM32 MAPK8IP3 MALL IL7 SLCO6A1 KIF15 SPATA2 NAA50 ZNF260 LACTB2 AGRP DDX11 LTBR ODAM ALOX12B RCN3 ADPGK DNAJC19 BLOC1S3 FYB2 ZNF616 NIM1K PSMB8 ITGAD
MEX3C WIPF2 RBM6 NHERF4 SUSD2 STAT4 DNAAF3 MRPL48 STRA8 OSBPL3 SOX14 DKK3 SLC13A3 CD84 DCTN4 PNPLA1 ITGA5 AP1S3 EIF5B OPN1LW TEAD1 CIB4 BPIFB2 GALNTL6 ZNF3
ZNF569 ATP5MK PRR9 PLPP7 TLK1 ADCY8 METTL4 ST3GAL5 ZNF804B LRRCC1 SEC14L3 GPCPD1 NEK8 PHF7 BTC PDAP1 ARNT ROS1 GNB1L RPL15 TLNRD1 NDST3 MMP14 MMGT1 ATP6V1C1
ZFPM2 SLC6A19 AIFM3 B3GNT7 CIB1 SLC37A2 SS18L2 MTMR4 TRHDE OAZ1 DAXX SSPN MPV17L CLCN2 ID1 GPX1 RLIG1 EPOR ATOH8 DCTN1 WDR27 ZFP41 SLU7 MYO5A TMEM236
SPECC1L OR13C8 ZBTB16 ADCY2 AMD1 CYTL1 MSS51 FSHR APBA3 CFAP184 C5orf63 STON2 C11orf87 EGR1 NDUFA12 ADAP2 CCDC28A GUCY1B1 TICAM2 BYSL CPOX TRIM10 GPAM ARHGAP29 WDFY1
DENND4C PIM3 MRPS34 FANCI ADIPOQ PNLIP SMYD5 HCN1 IK NCCRP1 ZNF239 SLC34A2 DUSP3 FAM220A OR4E2 C6orf118 ACRV1 SERPINI1 ZPBP MCOLN2 NR4A3 TRAK2 RCOR2 DIS3L2 NXPE4
ITGA1 SPARCL1 CTLA4 BMF PRSS58 OR7C1 SVIL STX1B YBX3 FXYD7 PLAA TMEM74 OXCT1 SH2D1A POLR3G GLI2 KLF15 ZDHHC23 IER5L IGFBP1 FOXK2 SIX5 GLCCI1 ARHGEF39 CYP2C8
POP1 KHDRBS2 PDX1 GABRA1 HSCB USP4 HOGA1 TNFRSF13C SATB1 RMC1 ARHGAP10 KCNH7 DUOX1 WDR86 DPP7 SLC3A2 CCL17 MRPS11 WASF1 MYO1E C1QTNF2 PPWD1 FRY PDZRN3 MEOX2
KIAA0232 NUAK1 EMC10 CSPG5 MAFF ABCB6 SH2D3C FAM3C ALDH7A1 BCLAF3 DNA2 AOPEP RAD50 C11orf68 ZFAND4 CHLSN CPLX3 DAND5 SCP2D1 ATP8B1 SMIM19 PCSK1 KLF6 TMEM132D ANKRD34C
TOM1L1 DNAJC17 MARK2 RBFA ABR RAD23B HIVEP2 BLTP1 SPATA46 TM9SF1 OPRD1 CD48 SPMIP5 CHCHD4 GPR150 CCDC178 EIF1AY RUBCN SERPINB2 CYRIB SPRED3 NUDT16L1 RIPPLY2 ARAP2 ZBTB42
C14orf93 PCDHA1 CACNA2D3 PEX16 DCLRE1A TXNDC16 ACMSD CD34 VTI1A CCDC158 LRCOL1 OCA2 PCSK5 NREP CAB39 ENPP1 ZC3H7B TRMU KBTBD12 MDM4 TSEN34 BTBD8 CECR2 LARP6 UQCRC2
STMND1 SPPL2C CCDC124 EBI3 MAPK8 RALGPS1 MLIP BECN1 ERG SIAH1 ZNF18 KIF21B SKAP2 CARNMT1 GDPGP1 LSM14B TWF2 SOWAHB KRT71 NELL2 CARS1 ZNF354B PRDM16 PLXNA2 PTGER3
TCP11X2 VPS13A COPZ1 SHISA2 ZNF22 LCTL EIF4E PRSS37 ITCH ZMIZ2 PLA2G4E BORCS7 PILRB CIITA PUS7L CRISPLD2 HEMGN IL4I1 SUCLG1 DNAJC5B PRCP KATNAL1 PARM1 MDH1 SULF2
ADAP1 SRPK2 CCL25 IFT70B VMP1 MAGEB18 MPZ PLEKHM3 UPF3A WIZ RFX2 EDEM2 PKNOX2 GPR158 GDF10 ZNRF4 NSF CLPP PRDX4 CENPK STARD7 CLDN2 FRAT2

Low expression (802):
DUT, SRPX, NBR1, ASB2, YBEY, ODAPH, MAP2K3, DSC2, ATM, RAPSN, C21orf91, CORIN, PHOSPHO2, FIMP1, PAOX, F2RL2, BUB1B, ISLR2, BAHCC1, HEXD, TYMS, GALR2, POC5, STK17B, B3GNT8,
EPS15L1, GPHN, TMC1, LDLRAP1, HPCAL1, CCNA2, CPA6, CARD11, PGLYRP2, WNT4, IL1A, CCRL2, TPGS2, DNAH10, PHOX2B, PCTP, ALOX15, TSPO, SOX11, AGPAT3, TTC12, CCDC146, CEP68, AVP, ABRAXAS2,
VCP, HSPA13, SERPINB13, MYO1G, COL4A2, NTF3, C1QTNF6, CAMSAP1, IRF6, WIF1, LHX4, TECTA, FETUB, GNPNAT1, BACE2, ALDOB, JKAMP, ZBTB39, RBM19, ZNF384, UPP2, CIAO2A, CD8B, ZFAND5, TSSK2,
PDSS2, SEC16B, LRRN4CL, ARSI, PRKCSH, PELI3, HCRTR2, COPB2, GTF2H2, CD79B, SLC30A7, AQP9, PRPF3, NRL, SEMA4D, ASCC3, TRIM24, PCDH17, PCNA, CD300LF, NCK1, SYT6, JAM2, HHATL, LTO1,
FAM162A, DENND10, USP48, DBH, JAML, DLL1, NHLH1, CDRT4, RORC, MAGEL2, EPS8L3, SEMA5B, STEAP4, SLC2A9, CNNM3, CCDC181, PTPRM, THRA, AKAP8, ACCS, TTC29, NR2F2, WNT3, ARMH3, CLDN9,
PEX7, SYTL3, C19orf47, HMMR, SLC41A3, INO80C, ZNF773, GMPS, ERCC4, ETV3, TMEM9, LCMT1, GLB1L2, CRISP2, FOXD3, LAT, CCS, C2orf68, RENBP, GPR101, AKTIP, LIG1, FRZB, RADIL, RBL1,
UFL1, RAC2, GBX2, MMP19, ZNF394, PCF11, TRIM25, TSPAN4, SLC37A1, TEKT1, FGF7, UBE2L6, NGFR, PAX8, RPS6KA5, ERICH6, CCDC85A, ABHD15, TFF3, TEKT3, HCRT, FLT3LG, ADAM7, JUND, ZNF654,
PDS5B, ARL8A, AURKC, SLC12A7, POPDC3, ADAMTS5, ZC3H8, CTNNBIP1, WNT7B, ZNF202, CWC25, KNG1, PTGR2, GNAT1, PDCL, PEX14, NAA16, SHROOM1, PLAAT5, DYRK1A, TRAPPC2L, SH3TC2, BFAR, HSF2BP, SNRNP27,
NEU4, ANXA9, PTPRT, ZNF423, WFDC2, TATDN3, TACR1, MARVELD2, RPS13, FBXL4, ARHGAP22, RCBTB2, ABRACL, HEPACAM, RANBP10, LHX1, CHDH, KMT2B, BST1, SLC13A1, ZNF503, TCF21, ARHGAP30, ESRRB, YIPF6,
BAMBI, ZSCAN21, RBBP6, GOLGA4, FGF20, CHAD, MAGEH1, HTR1B, LY86, LDHD, MAGEE2, POU2AF2, BRCA1, EIF2AK4, GPR84, LINS1, HNF4A, NUP37, TSPEAR, MMP3, TEX10, N4BP2, RHAG, CFAP43, SLC45A3,
HSD3B1, OS9, SLC25A30, OSTC, MCEE, PTPN21, P4HA2, VN1R4, HTR7, ACADS, CMTM7, AP1M1, ADAMTS14, CLCN5, DOCK10, CD2BP2, DHRS7, FAM199X, SLC22A14, KISS1R, RTL8B, TBC1D4, DQX1, ACOXL, TSSK3,
CYP7A1, GDAP2, KLHL5, C3orf38, FIGN, GK2, CREM, UCMA, DCBLD1, YPEL1, ARID1A, PRKCZ, IGF2BP2, SIGLEC1, TRPV6, SMG5, L2HGDH, NCAPG2, LCP1, ZNF488, ACE2, VPS72, THOC3, PAX7, NSUN5,
COX15, DIS3L, FAAP100, FOXI1, FAM107B, CD300C, CRHR2, STUB1, BCL7C, ZFAND2B, RNF138, CDC34, OTX1, GPR45, CYTIP, OSGIN1, VARS2, ESR1, DBNL, CASP6, UGT1A1, KRT18, PFDN1, MRM3, SYNRG,
RPP40, CFAP126, DDX19B, NCSTN, SMIM20, ZDHHC13, NR3C2, GMIP, NAB1, MCOLN3, NDUFB10, CPSF3, DIAPH3, CNN1, UNC45B, MVD, NLE1, PCDHB14, ZC3H14, RPS27L, SLC11A2, ERH, ZNF595, ADCY6, PLET1,
ABTB2, CFAP95, DHX40, TEX47, FAM149B1, WDR11, PDCD11, LSM12, VPS37B, SLC12A9, CHIC2, PABPC4, ESRP2, NEGR1, SPIDR, ADGRF3, SOS2, PRR15L, SELE, ELK1, TRIM55, MBNL1, TH, G3BP1, IPO13,
PTK6, TUBGCP4, KCNRG, ZNF449, TRHR, SNX20, SYT4, WDSUB1, VAT1, IL21, ZAP70, TRIM36, SCG5, ADAMTS1, ITGA6, IRAK1BP1, ADAMTS16, DNAJC16, TMEM72, AP3S1, NELFE, BPIFA2, NUDT1, PCIF1, NFU1,
BFSP1, NOL11, COL4A4, UGT1A3, SLX4IP, GPR151, SCGB3A2, GRB10, CYP4A22, HARS1, LRP5, METTL6, TYR, ODAD3, APOM, AP1M2, DACT1, CDC42EP1, S100A5, CD4, FBRS, GBP3, PIBF1, FRMD4A, KIFC1,
CDO1, RPL7L1, CEP170, SGPP1, MTAP, DYTN, RUNX1, DUSP28, NAT10, CANT1, AIPL1, ITGAE, TMA16, LHFPL1, QTRT1, AGA, ARHGAP24, ZC3H12D, METAP1D, SCARA5, ACSM5, CLEC12A, PDZK1IP1, TOPBP1, LARP1,
PIPOX, PLBD1, UFD1, ORMDL1, CCDC137, MAPK14, TULP4, LRCH1, AKAP6, RXFP2, SDF2, YDJC, MAPRE1, DYNLT4, ASCC2, E4F1, APOA4, RAG1, JMY, DDAH2, CLDN14, BAG2, TPMT, VKORC1L1, CDC25A,
BCAP31, SPTLC1, BRAT1, ARL4A, TBX15, NELFB, SPTLC2, ADRA2B, DDX17, SPATA9, FOXM1, LRRIQ1, TFF1, UCN3, IL17D, SNX22, ACSF3, ZKSCAN8, ZFAND2A, SLC44A2, RPS6KL1, EHF, NMUR1, ZZZ3, RETSAT,
TEK, MORF4L1, KITLG, BMP2, EAF2, DSG2, MEPE, TIMM8B, TAAR9, PRMT1, TFAP2A, SLC6A4, NICN1, TUBB4A, DHCR7, AGFG2, HSD17B13, SNX8, IL17RB, FBXO8, NAT8B, OXT, ITGAX, CDKN2D, NDC80,
MRPL33, IL33R, ENTPD6, TMEM101, TSSK4, GCC1, ERLEC1, PAN2, ADGRG2, TIMM17A, DPP4, TNFAIP8, GALNT4, PKP1, SH3BP5L, DCAF10, RPL35A, PTDSS2, CDCA7, COQ8B, FBF1, ZDHHC20, TIMP4, ADISSP, BOP1,
APOC2, LIME1, IRGM, ADGRF1, BACC1, LRRIQ3, APH1A, SLC36A4, BFSP2, RUNX3, DAD1, PLD4, FGF21, GALNT11, SYNDIG1L, CPSF4L, IL2RG, MRPS28, ADCY4, CD22, WNT11, LMBR1L, CATSPER3, RPS12, CRABP1,
GLYAT, TMEM87A, SPATA18, ATXN2, KIF5B, ARL5A, CFAP206, DPEP3, RNASEH2C, ABHD5, ANAPC13, SERTAD4, MRPL39, TMEM186, SLC25A10, NEDD1, ANKRD16, MRE11, HINT2, MAST2, ZNF226, SMNDC1, POLR3C, SEPTIN14, CRYBB3,
TMEM14C, RPS19, B4GALT5, CD3E, MEIOB, UBIAD1, AQP5, ACSBG1, SEMA4A, NR2E1, TXN, SLC6A6, SPAG11B, REEP4, MGAM, CAPN7, FGL2, IFT70A, TLR2, FNDC3A, TRMT10C, CHID1, POLR3E, INTS1, OR51F2,
SLC30A5, RIOK3, MESD, IFT52, PIAS4, SMIM8, ARHGEF16, CD209, SF3A1, GABPA, MIS18BP1, SERPINA3, SLC2A10, MUC13, APOE, ENSA, ELMOD3, HDAC2, ARHGAP28, KHK, UBLCP1, EN2, ARHGAP45, EIF3A, AGBL3,
C3orf18, VWA3A, PSTPIP2, GLS, EPHA1, LGALS4, FASTKD5, TMIE, UGT3A1, LOC100505478, SLC7A13, MRGPRE, SRBD1, ZNF580, C18ORF21, FFAR2, CDH16, CXCR4, JMJD8, KARS1, ZMAT5, KDELR2, PBX3, FUCA2, TRMT5,
ZBED5, DERL3, ARHGAP42, TYW2, COL4A1, YEATS2, GEM, GIN1, IPO4, CREB3L2, CROT, JARID2, SACK1B, UTP6, TXNRD3, PATL1, SLC31A1, EDAR, CHML, ZNF786, DSG1, UBE2C, DNAAF2, PRMT9, UNC93A,
PRLR, GRTP1, FNDC11, FGF3, LOC730159, SLC39A9, SPIRE2, CAST, AHRR, GPR65, SPMIP10, TMEM131L, ARMH4, SAXO4, TMC6, CARD9, SLC35A4, ANKRD35, BRWD3, WDR33, MGARP, ZCRB1, VIPR2, THAP12, PWWP3B,
TXNDC15, ZZEF1, TMPRSS15, LRIG3, MSTO1, TUBA1B, SSR4, RAB9A, TYK2, OTOL1, TRIM42, HORMAD1, PLPP4, KDM2B, FOXB1, EFNA3, DMBX1, CASKIN1, KIF20A, TAAR5, EZH2, NFS1, SPMAP2, PAFAH2, MTERF3,
ZMYND19, KLHL10, XPA, C1orf162, LSS, KIF26B, WDHD1, AMDHD2, IKZF1, PIGX, LGALS8, CXCR5, PLCH1, FGR, BARD1, PEAR1, SLC60A2, RXRB, DPYS, GBA1, GNE, HOXC11, TMEM100, TBC1D14, GEN1,
WDR7, ZNRF2, PRELID3B, SPINK5, DMRT1, KRT23, TMEM114, ASXL3, KRT5, SWI5, RAD54B, PTPN11, TEAD2, TRH, FSTL5, ODAD2, FAM241B, TMEM163, TRIM27, TMEM107, CHUK, RBM3, COMMD5, EGFL6, PRKX,
MRPS12, ALK
